Transcription factor: SP140 (SP140 nuclear body protein)
Species: Homo sapiens
Database: ChEA3, Enrichr query co-occurrence library
Content: the 300 genes that most often appear with the factor in gene lists submitted for enrichment analysis

Co-occurring genes (299):
SP110 SP100 CXCL10 STAT1 SAMD9L SEC14L2 GBP2 IFIT3 ZBP1 GBP5 IFI44 OAS2 IRF7 PSMB9 OASL RSAD2 PARP14 XAF1 IFIH1 RTP4 EPSTI1 IFIT2 CD74 IRF8 IRF1
SLAMF7 CCL5 ISG15 GBP4 IFIT1 AIM2 UBE2L6 CD274 NLRC5 MX1 PLEK PSMB8 PTPRC PARP9 CASP1 CD48 ISG20 LGALS9 CTSS ITGAL SLC15A3 CD38 BST2 DDX60 TNFAIP3
AURKB ICAM1 OAS3 IFI35 RIGI TNFSF10 SELL GBP3 USP18 CMPK2 TOX4 BIRC3 DHX58 IFITM3 MX2 CCL2 ITGB2 STAT2 RAC2 CD86 CASP4 SRGN CYBB LGALS3BP SEC14L3
LGALS13 LAPTM5 FYB1 IFITM1 CD53 UBA7 CD52 IKZF1 ATF3 IL10RA CD69 INPP5D HCK PARP12 IL2RG DTX3L LCP2 IL15RA ALOX5AP CD40 FCGR2B FGL2 SAMSN1 RNF213 NCF2
PIK3AP1 HERC6 SAMHD1 TNFRSF1B IL7R CYTIP CORO1A SLFN5 MYO1G RGS1 SOCS1 DOCK2 CXCR4 TAGAP THEMIS2 LY86 LY6E C3AR1 TLR2 HCLS1 MYO1F NCOA3 STAT4 ARHGDIB LPXN
CIITA TNFSF13B CCR5 ARHGAP30 LY9 PYHIN1 LSP1 CCR7 NMI IL1B PTPN22 CTSC CYTH4 TNF NCF4 CD37 LYN CD83 HELZ2 CD84 FCER1G PRKCB HOOK3 TGM2 GBP1
IL1RN PDE4B TMEM140 CSF2RB SEPSECS IRF5 MLKL NCF1 TRAF3IP3 STX11 MPEG1 NCKAP1L CST7 SELPLG UNC93B1 MAP3K8 FERMT3 ARHGAP25 CALHM6 IFI44L LILRB4 B2M IRF9 RIPOR2 MT2A
GPR183 CD44 C3 LILRB1 GPR65 CXCL9 CCRL2 DLEC1 EGR1 IL21R CD180 DOCK10 APBB1IP CCR1 FCGR3A TRIM21 ITGAM C1QB CLEC7A EVI2A RASGRP1 AIF1 ARID5A SASH3 BATF2
PARP10 MNDA HOOK2 PTPN6 PRDM1 LTB PMAIP1 TLR7 CCL4 HECA RHOH WARS1 ITGB7 FGR CTSH FOS BATF DRAM1 PTGS2 CFB SERPINB9 DDR2 IFI30 PSMB10 PTGER4
TYROBP GADD45B THBS1 CSF1R CD68 ITM2C BTK ARHGAP9 TGFBI NAPSA GCH1 IL15 BCL3 PTPN7 TRAF1 RUNX3 PLAUR SOCS3 ADAM19 TENT5C PLSCR1 SPI1 HMOX1 EIF2AK2 IFI27
OAS1 SLAMF1 KYNU IGSF6 ITGAX NFKBIA VAV1 ZNFX1 JAK2 MMP9 BIN2 NIBAN1 SLC11A1 CD72 AOAH MYOF RGS18 SERPING1 RASGRP3 CFH PLCG2 PML DAPP1 TNFAIP2 CD14
RGS2 MSR1 DOCK8 SNX20 DUSP5 SLAMF8 ITGA4 FGD2 IL18RAP EVI2B IL6 CXCL11 KLHL7 POU2F2 IL2RB CCL8 IRF4 C1QA RIN2 NABP1 SLAMF6 ARHGAP15 TNFRSF9 FASN
